Organism: Homo sapiens
Source: miEAA, miRTarBase mature

microRNAs (2):
hsa-miR-142-3p, hsa-miR-335-5p

microRNA set: PCDHGA2
